# pkn3

Organism: Danio rerio
Source: FishEnrichr library GO Biological Process 2018
Set type: genes annotated to a Gene Ontology biological process

Genes (53):
bmp2k camk4 cdk1 cdk11b cdk2 cdk4 cdk5 cdk6 cdk7 cdk8 cdk9 csnk1a1 dclk2a ikbkb ikbke ikbkg melk nrbp1 nrbp2a nrbp2b pdpk1a pdpk1b peak1 phka1b phkb
pim1 pim2 pim3 pimr191 pimr196 pimr197 pkn2b pnck prkcba prkcbb prkcdb rps6ka4 rps6ka5 si:ch1073-526c11 si:ch211-122l14 si:ch73-60h1 si:dkey-166c18 si:dkey-16p21 si:dkey-40m6 si:dkey-58b18 si:dkey-58i8 stk32a unm_sa1261 vrk1 vrk2
vrk3 wnk1a wnk1b
